# Crebzf (CREB/ATF bZIP transcription factor)

Organism: Mus musculus
Source: TFLink, small-scale evidence

Targets (1):
- Adipoq (adiponectin, C1Q and collagen domain containing): inferred by curator [TRRUST]; PMID 25896661, 29087512
